cellular response to stress
Xenopus laevis, Gene Ontology annotations

Any process that results in a change in state or activity of a cell (in terms of movement, secretion, enzyme production, gene expression, etc.) as a result of a stimulus indicating the organism is under stress. The stress is usually, but not necessarily, exogenous (e.g. temperature, humidity, ionizing radiation).

Identifier: GO:0033554
Parent terms: is a response to stress; is a cellular response to stimulus
Child terms with annotated genes: DNA damage response (268); cellular response to starvation (22); stress-activated protein kinase signaling cascade (2); cellular response to heat (4); response to endoplasmic reticulum stress (40); cellular response to topologically incorrect protein (15); DNA protection (2); regulation of translation in response to stress (1); cellular response to chemical stress (14); cellular response to cold (1); cellular response to hypoxia (2); cellular response to sterol depletion (4); cellular senescence (7); integrated stress response signaling (3)
Aspect: biological process
Further genes annotated only to more specific terms: 354
Evidence codes: IEA electronic annotation

Genes annotated directly: acts upstream of or within, IEA (13):
- bax.L (BCL2-associated X protein L homeolog)
- bax.S (BCL2-associated X protein S homeolog)
- derl1.L (derlin 1 L homeolog)
- gpx7.L (glutathione peroxidase 7 L homeolog)
- gpx7.S (glutathione peroxidase 7 S homeolog)
- gpx8.L (glutathione peroxidase 8 (putative) L homeolog)
- gpx8.S (glutathione peroxidase 8 (putative) S homeolog)
- kat5.L (K(lysine) acetyltransferase 5 L homeolog)
- map2k4.L (mitogen-activated protein kinase kinase 4 L homeolog)
- rwdd3.L (RWD domain containing 3 L homeolog)
- stub1.L (STIP1 homology and U-box containing protein 1, E3 ubiquitin protein ligase L homeolog)
- stub1.S (STIP1 homology and U-box containing protein 1, E3 ubiquitin protein ligase S homeolog)
- vcp.S (valosin containing protein S homeolog)
